Organism: Homo sapiens
Source: MSigDB 2026.2.Hs, GO biological process

Members (146):
- KDF1 (keratinocyte differentiation factor 1)
- MAFF (MAF bZIP transcription factor F)
- STAT1 (signal transducer and activator of transcription 1)
- IFNG (interferon gamma)
- CLDN5 (claudin 5)
- IL1B (interleukin 1 beta)
- MMP9 (matrix metallopeptidase 9)
- FOXC1 (forkhead box C1)
- TP73 (tumor protein p73)
- MESP1 (mesoderm posterior bHLH transcription factor 1)
- MIR99B (microRNA 99b)
- CEACAM1 (CEA cell adhesion molecule 1)
- HOXA7 (homeobox A7)
- VEGFA (vascular endothelial growth factor A)
- MIR29B1 (microRNA 29b-1)
- RHOB (ras homolog family member B)
- BMP2 (bone morphogenetic protein 2)
- KRT14 (keratin 14)
- ROCK2 (Rho associated coiled-coil containing protein kinase 2)
- FOXE3 (forkhead box E3)
- BMP6 (bone morphogenetic protein 6)
- SHOC2 (SHOC2 leucine rich repeat scaffold protein)
- GDNF (glial cell derived neurotrophic factor)
- NCOA3 (nuclear receptor coactivator 3)
- CAV1 (caveolin 1)
- MAFG (MAF bZIP transcription factor G)
- MIR34A (microRNA 34a)
- KRT15 (keratin 15)
- ZEB1 (zinc finger E-box binding homeobox 1)
- ETV4 (ETS variant transcription factor 4)
- BMP4 (bone morphogenetic protein 4)
- IKBKB (inhibitor of nuclear factor kappa B kinase subunit beta)
- JAG1 (jagged canonical Notch ligand 1)
- REG3G (regenerating family member 3 gamma)
- SOX9 (SRY-box transcription factor 9)
- SPRED3 (sprouty related EVH1 domain containing 3)
- OVOL3 (ovo like zinc finger 3)
- PRKCH (protein kinase C eta)
- LHX1 (LIM homeobox 1)
- GDF2 (growth differentiation factor 2)
- IL20 (interleukin 20)
- ALOX15B (arachidonate 15-lipoxygenase type B)
- GDF3 (growth differentiation factor 3)
- SPRY1 (sprouty RTK signaling antagonist 1)
- BTG1 (BTG anti-proliferation factor 1)
- GATA3 (GATA binding protein 3)
- ZDHHC21 (zDHHC palmitoyltransferase 21)
- PAX4 (paired box 4)
- SFRP4 (secreted frizzled related protein 4)
- PAX2 (paired box 2)
- WFDC2 (WAP four-disulfide core domain 2)
- CTNNB1 (catenin beta 1)
- LIF (LIF interleukin 6 family cytokine)
- CYP27B1 (cytochrome P450 family 27 subfamily B member 1)
- MIR181B1 (microRNA 181b-1)
- CD24 (CD24 molecule)
- ZBED2 (zinc finger BED-type containing 2)
- MIR181A2 (microRNA 181a-2)
- MACROH2A2 (macroH2A.2 histone)
- CDH5 (cadherin 5)
- ESRP1 (epithelial splicing regulatory protein 1)
- SPRED2 (sprouty related EVH1 domain containing 2)
- ADD1 (adducin 1)
- SGPP1 (sphingosine-1-phosphate phosphatase 1)
- VEZF1 (vascular endothelial zinc finger 1)
- NFE2L1 (NFE2 like bZIP transcription factor 1)
- VCL (vinculin)
- SPRED1 (sprouty related EVH1 domain containing 1)
- AJAP1 (adherens junctions associated protein 1)
- REG3A (regenerating family member 3 alpha)
- SULT2B1 (sulfotransferase family 2B member 1)
- ROCK1 (Rho associated coiled-coil containing protein kinase 1)
- MIR10A (microRNA 10a)
- ABCA12 (ATP binding cassette subfamily A member 12)
- DSG2 (desmoglein 2)
- NOTCH1 (notch receptor 1)
- BLTP1 (bridge-like lipid transfer protein family member 1)
- NKX6-1 (NK6 homeobox 1)
- RPTOR (regulatory associated protein of MTOR complex 1)
- MED1 (mediator complex subunit 1)
- MIR21 (microRNA 21)
- DSP (desmoplakin)
- MIR200C (microRNA 200c)
- S1PR2 (sphingosine-1-phosphate receptor 2)
- ZFP36L1 (ZFP36 like 1 zinc finger CCCH-type)
- MIR150 (microRNA 150)
- PROM1 (prominin 1)
- DLL1 (delta like canonical Notch ligand 1)
- FGF2 (fibroblast growth factor 2)
- OSR1 (odd-skipped related transcription factor 1)
- SFN (stratifin)
- ERBIN (erbb2 interacting protein)
- IPO7 (importin 7)
- ACVRL1 (activin A receptor like type 1)
- OVOL2 (ovo like zinc finger 2)
- MIR495 (microRNA 495)
- F11R (F11 receptor)
- DSPP (dentin sialophosphoprotein)
- MIR302A (microRNA 302a)
- ERRFI1 (ERBB receptor feedback inhibitor 1)
- IL13 (interleukin 13)
- VDR (vitamin D receptor)
- FOXN1 (forkhead box N1)
- TLR9 (toll like receptor 9)
- S1PR3 (sphingosine-1-phosphate receptor 3)
- NOTCH4 (notch receptor 4)
- AQP3 (aquaporin 3 (Gill blood group))
- COPS3 (COP9 signalosome subunit 3)
- TNF (tumor necrosis factor)
- PROC (protein C, inactivator of coagulation factors Va and VIIIa)
- RFX3 (regulatory factor X3)
- KLF7 (KLF transcription factor 7)
- MIR204 (microRNA 204)
- NME2 (NME/NM23 nucleoside diphosphate kinase 2)
- ZNF800 (zinc finger protein 800)
- SRSF6 (serine and arginine rich splicing factor 6)
- MIR518B (microRNA 518b)
- PKP1 (plakophilin 1)
- DSG1 (desmoglein 1)
- CEBPB (CCAAT enhancer binding protein beta)
- ZFP36 (ZFP36 zinc finger CCCH-type)
- TNFRSF1A (TNF receptor superfamily member 1A)
- MIR125B1 (microRNA 125b-1)
- PAX8 (paired box 8)
- KRT36 (keratin 36)
- SPRY2 (sprouty RTK signaling antagonist 2)
- NUMA1 (nuclear mitotic apparatus protein 1)
- PLCB1 (phospholipase C beta 1)
- FOXJ2 (forkhead box J2)
- FOXJ1 (forkhead box J1)
- ATOH8 (atonal bHLH transcription factor 8)
- MIR199B (microRNA 199b)
- TMEM100 (transmembrane protein 100)
- PRKX (protein kinase cAMP-dependent X-linked catalytic subunit)
- TRIM16 (tripartite motif containing 16)
- LEF1 (lymphoid enhancer binding factor 1)
- MIR18B (microRNA 18b)
- EXTL3 (exostosin like glycosyltransferase 3)
- APOLD1 (apolipoprotein L domain containing 1)
- MACROH2A1 (macroH2A.1 histone)
- SERPINE1 (serpin family E member 1)
- SPRR5 (small proline rich protein 5)
- BAD (BCL2 associated agonist of cell death)
- MSX1 (msh homeobox 1)
- MIR1-1 (microRNA 1-1)
- KRT84 (keratin 84)

Set: GOBP_REGULATION_OF_EPITHELIAL_CELL_DIFFERENTIATION
regulation of epithelial cell differentiation
Exact source: GO:0030856
